# PMC4594952 F3

Organism: Homo sapiens
Source: Enrichr library PFOCR Pathways 2023
Set type: genes read from a pathway figure of a published paper
Resource: https://pfocr.wikipathways.org/

Genes (13):
APC, CD44, DKK1, EPCAM, FOXM1, GLI1, GLI2, GLI3, GSK3B, HES1, NANOG, SHH, SOX2

Study: PMC4594952
